GO term: dynein complex
Species: Xenopus laevis
Database: Gene Ontology annotations
Description: Any of several large complexes that contain two or three dynein heavy chains and several light chains, and have microtubule motor activity.
Identifier: GO:0030286
Parent terms: is a microtubule associated complex; is a catalytic complex
Child terms with annotated genes: axonemal dynein complex (5); cytoplasmic dynein complex (13)
Aspect: cellular component
Evidence codes: IEA electronic annotation

Genes annotated directly: part of, IEA (14):
dnah1.L, dnah11.L, dnah12.L, dnah14.L, dnah3.S, dnah5.L, dnah6.S, dnah9.S, dnal4.L, dnal4.S, dync1h1.L, dynll1.L, dynll1.S, dynll2.L

Further genes annotated to more specific terms (16):
- dnaaf19.L (dynein axonemal assembly factor 19 L homeolog)
- drc1.L (dynein regulatory complex subunit 1 L homeolog)
- drc2.S (dynein regulatory complex subunit 2 S homeolog)
- dync1i2.L (dynein, cytoplasmic 1, intermediate chain 2 L homeolog)
- dync1i2.S (dynein, cytoplasmic 1, intermediate chain 2 S homeolog)
- dync1li1.L (dynein cytoplasmic 1 light intermediate chain 1 L homeolog)
- dync1li1.S (dynein cytoplasmic 1 light intermediate chain 1 S homeolog)
- dync1li2.L (dynein cytoplasmic 1 light intermediate chain 2 L homeolog)
- dync1li2.S (dynein cytoplasmic 1 light intermediate chain 2 S homeolog)
- dync2i1.L (dynein 2 intermediate chain 1 L homeolog)
- dync2i1.S (dynein 2 intermediate chain 1 S homeolog)
- dync2li1.S (dynein, cytoplasmic 2, light intermediate chain 1 S homeolog)
- dynlrb1.L (dynein light chain roadblock-type 1 L homeolog)
- dynlrb1.S (dynein light chain roadblock-type 1 S homeolog)
- dynlrb2.S (dynein light chain roadblock-type 2 S homeolog)
- tpr.S (translocated promoter region, nuclear basket protein S homeolog)
